Transcription factor: Usf2 (upstream transcription factor 2)
Organism: Mus musculus
Source: UniBind robust binding sites (part 3 of 4)
Method: ChIP-seq peaks with a well-placed motif match, within 1000 bases of a transcription start site; from most of the collection's experiments

Genes with a site, most supported first, continued:
Gm43611, En2, Nom1, Dnajb6, ENSMUSG00000053121, Garem2, 3110082J24Rik, Drc1, Cenpa, ENSMUSG00000107201, Cgref1, Slc5a6, Atraid, Cad, Gm9924, Ift172, Gm43811, Pisd, Gm24003, Ywhah, Gm43850, Ctbp1, Maea, Uvssa, Slbp,
ENSMUSG00000106834, Gm42965, Fgfr3, ENSMUSG00000106896, Letm1, Nicol1, Nat8l, Gm43459, Mxd4, Rnf4, Fam193a, Gm43457, ENSMUSG00000085166, Htt, Lrpap1, Trmt44, Gm24878, Bloc1s4, Gm43701, Wdr1, Gm7854, Gm42551, Gm42555, Bst1, Gm43184,
Gm42982, Gm42983, Lap3, ENSMUSG00000029089, Adgra3, Gm42460, Ppargc1a, Pcdh7, Dthd1, Pgcka1, Rell1, 5830416I19Rik, Tbc1d1, Gm43837, Gm42564, Klf3, ENSMUSG00000097640, ENSMUSG00000106205, Fam114a1, Mir574, Tmem156, Gm43628, Lias, Rpl9, Ugdh,
Smim14, Gm43552, ENSMUSG00000107195, Ube2k, ENSMUSG00000106768, 9130230L23Rik, Rbm47, Gm43772, Nsun7, Gm43790, ENSMUSG00000084544, Gm43794, Gm43795, Uchl1, Uchl1os, Tmem33, Gm40314, Slc30a9, ENSMUSG00000106837, 4930425K10Rik, AU023070, Gm43499, Slain2, ENSMUSG00000052154, Ociad2,
Lrrc66, Sgcb, Gm43799, Fip1l1, Gm18593, Gm28865, Srd5a3, Tmem165, Clock, Gm7467, Cep135, Cracd, ENSMUSG00000103529, Aasdh, Ppat, Paics, Srp72, Spmap2l, ENSMUSG00000106783, Rest, Gm24524, Ythdc1, Rufy3, Adamts3, Mthfd2l,
Areg, Gm19619, ENSMUSG00000088949, Sdad1, Art3, Septin11, Gm43173, Mrpl1, Gm24623, Gm33370, Gm33100, ENSMUSG00000045238, ENSMUSG00000089809, Gm19620, Gm15777, Hpse, Cds1, Arhgap24, Spp1, Gm42793, Zfp951, Gm43302, Gbp6, ENSMUSG00000105826, Lrrc8d,
ENSMUSG00000099061, Gm29464, Tgfbr3, Gm26692, ENSMUSG00000105421, Dipk1a, Dr1, ENSMUSG00000072769, Dgkq, ENSMUSG00000106028, A430073D23Rik, Gm35315, Plcxd1, Gtpbp6, Zfp605, Chfr, Pgam5, Pole, Galnt9, Ddx51, Noc4l, Pus1, ENSMUSG00000099130, Srrd, Hps4,
Ccdc121rt3, 2900026A02Rik, Sgsm1, Fam222a, Tchp, Mir7028, Cabp1, Coq5, Triap1, Gatc, Gm13832, ENSMUSG00000094377, ENSMUSG00000096243, Pxn, Gcn1, Cit, Gm14508, C330018A13Rik, ENSMUSG00000086047, Pebp1, Wsb2, Gm37028, Gm43788, Gm43274, ENSMUSG00000086847,
Oas1a, Rpl6, Gm26205, Tmem116, Erp29, Mapkapk5, Adam1a, Gm42878, Atxn2, Sh2b3, Pheta1, ENSMUSG00000104719, Cux2, Tctn1, Arpc3, Ift81, Kdm2b, A930024E05Rik, Gm44574, Tmem120b, Gm38102, Cfap251, Mlxip, Gm15747, Diablo,
Clip1, Gm43797, Gm42651, Hcar2, Denr, Cdk2ap1, Snrnp35, Tmem132b, Stx2, Sfswap, ENSMUSG00000104873, Mmp17, Vkorc1l1, Tpst1, Tmem248, Gm6598, Sbds, Tyw1, Gm28616, Castor2, Gm15627, Rcc1l, B230377A18Rik, Ncf1, Gm42884,
Lat2, ENSMUSG00000072573, Tmem270, Mettl27, 9030607J07Rik, Mlxipl, Bcl7b, Fkbp6, Gm42731, Por, Styxl1, Mdh2, Srrm3, Polr2j, Gm5050, Gm38082, Cux1, 4933404O12Rik, Plod3, Znhit1, Trip6, Mospd3, ENSMUSG00000105408, Sap25, Irs3,
Mepce, Pilrb1, ENSMUSG00000106435, Mblac1, Nxpe5, Gpc2, Stag3, Gm43720, Fam20c, Pdgfa, Sun1, Cox19, Gpr146, Chlsn, Gm42424, Mafk, Chst12, Radil, Wipi2, Slc29a4, ENSMUSG00000097559, Fbxl18, Gm43378, Zfp316, BC030343,
Aimp2, ENSMUSG00000079109, Nptx2, Kpna7, Gm43563, Gm50458, Atp5mf, Zkscan14, Cdk8, Rpl21, Gtf3a, Gsx1, Flt3, Gm26597, ENSMUSG00000087647, ENSMUSG00000108207, Gm15408, Hmgb1, Gm52977, Brca2, N4bp2l1, Pds5b, ENSMUSG00000097321, Rfc3, Tfpi2,
Gng11, Casd1, Slc25a13, Gm20619, Sdhaf3, Gm26774, Asns, Rnps1-ps, Mios, Mdfic, Gm4876, Met, Capza2, St7, ENSMUSG00000098567, ENSMUSG00000098767, ENSMUSG00000098874, Fam3c, Wasl, ENSMUSG00000043340, Gm42547, Arf5, Calu, Tspan33, Gm13717,
Nrf1, Ube2h, 1700095J07Rik, Cep41, Gm13844, Exoc4, Akr1b1, Gm13862, Tmem140, Cyren, Stmp1, Zc3hav1l, Zc3hav1, Mir7670, Mkrn1, Gm10244, Ndufb2, Gm16272, Braf, Agk, Prss37, Clec5a, Gm38294, Trbv10, Prss2,
Zyx, Zfp786, Zfp783, Zfp777, ENSMUSG00000092928, Zfp746, Zfp775, Gimap6, Gm7932, ENSMUSG00000107943, Gpnmb, Igf2bp3, Tra2a, Npy, Osbpl3, Hnrnpa2b1, Cbx3, Snx10, Hoxa4, Hoxa5, Hoxa3, Gm28308, Hoxa7, Hoxa9, Hoxa11,
ENSMUSG00000086427, ENSMUSG00000098435, ENSMUSG00000098717, ENSMUSG00000098969, Gm15573, Creb5, Chn2, ENSMUSG00000080205, Scrn1, Mturn, Gm28402, Gm44185, Gm24230, Fkbp9, Nt5c3, Herc6, Lancl2, Gm25726, Gprin3, Smarcad1, Hpgds, Gm31520, A430010J10Rik, Il12rb2, Tacstd2,
Thnsl2, Krcc1, Mir8112, Gm1070, Chmp3, ENSMUSG00000107406, Kdm3a, Polr1a, Ptcd3, Tmem150a, Vamp8, Mat2a, Particl, Capg, Tgoln1, Gm38114, Suclg1, Gm17034, 2310069B03Rik, Gm45145, Pcgf1, Lbx2, ENSMUSG00000079511, Ccdc142, Wbp1,
Bola3, Tet3, Dguok, ENSMUSG00000088849, Rab11fip5, Tprkb, Nat8f1, Pcyox1, Tia1, Gm28720, ENSMUSG00000093162, Snrnp27, Gfpt1, Isy1, Hmces, Gm26636, Sec61a1, Gm44430, Abtb1, Gm15612, Podxl2, Gm1965, Gm44204, Chchd6, Txnrd3,
Zxdc, Klf15, Slc41a3, Nup210, Hdac11, Tmem43, Chchd4, Gm45217, ENSMUSG00000108574, Slc25a26, Suclg2, Eogt, Gm44065, Tmf1, ENSMUSG00000108185, Mitf, Foxp1, Prok2, Rybp, Shq1, Setmar, Ogg1, Gm15492, Camk1, Creld1,
Emc3, Fancd2, Ghrl, Gm44033, Sec13, Hrh1, Gm17482, Pparg, ENSMUSG00000107704, Tsen2, Mkrn2, Tmem40, H1f8, Tmcc1, Gm44076, Rasgef1a, Dcp1b, Gm44124, Bid, Tuba8, M6pr, Phc1, Gm16556, Apobec1, Gm5112,
Clec4a3, Clec4b1, ENSMUSG00000107600, C1rl, C1s1, Lpcat3, Eno2, Spsb2, ENSMUSG00000055818, Mlf2, Pianp, Chd4, Gapdh, ENSMUSG00000030337, Ltbr, Parp11, Cracr2a, Clec2i, Gabarapl1, ENSMUSG00000097675, Klra17, Klra3, Magohb, Gm44958, Ybx3,
Gm18688, Gm43982, 4933406J09Rik, Bcl2l14, Dusp16, Crebl2, Gpr19, 2810454H06Rik, Cdkn1b, Gm44238, Hebp1, ENSMUSG00000082691, Plbd1, Arhgdib, Dera, Mgst1, Plekha5, Pyroxd1, Recql, Golt1b, ENSMUSG00000107839, Gm44312, Etnk1, Bcat1, Irag2,
Gm43909, Gm44086, Itpr2, Tm7sf3, Med21, Gm44270, Klhl42, Gm15767, Etfbkmt, Bicd1, Gm21814, Prkcg, Mir935, ENSMUSG00000107985, Leng1, Gm15929, Tsen34, Mboat7, Rps9, Pirb, Pira13, Pira12, Lilra6, Leng8, D030047H15Rik,
Leng9, Gm15931, Ppp1r12c, Tnnt1, Dnaaf3, Hspbp1, Ube2s, Sbk2, U2af2, Gm45133, Epn1, Zfp787, Zfp444, ENSMUSG00000109080, Zfp582, ENSMUSG00000098900, ENSMUSG00000110105, Zscan18, ENSMUSG00000109594, Zfp128, Zscan22, Rps5, 1810019N24Rik, Zbtb45, Trim28,
Chmp2a, Kptn, Dhx34, C5ar2, Inafm1, Prkd2, Gng8, ENSMUSG00000108671, Ppp5c, Mill2, Meiosin, Fbxo46, Qpctl, Snrpd2, Gipr, Eml2, Mir330, Rtn2, Fosb, Ercc2, Gemin7, Apoc2, Apoc1, Apoe, Tomm40,
Lncob1, Gm44659, Ceacam19, Zfp235, Zfp108, Smg9, Plaur, Zfp428, Irgq, Gm53033, Ceacam10, Rps19, Atp1a3, Zfp526, Dedd2, Prr19, Bckdha, Exosc5, Ccdc97, Egln2, Rab4b, Sertad1, Prx, ENSMUSG00000087371, Hipk4,
Akt2, Map3k10, Zfp607b, Zfp607a, Gm44744, Eid2, Eid2b, Timm50, Zfp36, Fbxo27, Hnrnpl, Fam98c, ENSMUSG00000099098, Kcnk6, Yif1b, Sipa1l3, Zfp84, Zfp790, Zfp940, Gm26554, Zfp420, Zfp82, Gm26920, Zfp566, Cox7a1,
E130208F15Rik, ENSMUSG00000109049, Tyrobp, Nfkbid, Prodh2, Proser3, Kmt2b, Mir3569, Cox6b1, Usf2, ENSMUSG00000097750, Fxyd5, Hpn, ENSMUSG00000099536, Gm44836, Cebpg, ENSMUSG00000108333, Cebpa, Gm45091, Lrp3, Nudt19, ENSMUSG00000097509, Uri1, ENSMUSG00000108334, Gm30684,
1600014C10Rik, Plekhf1, Zfp619, Zfp788, Cd33, Zfp175, Zfp719, Zfp819, Klk1b7-ps, Klk1b11, Gm45135, Klk1b12-ps, Shank1, Gm44646, Spib, Pold1, Nr1h2, Napsa, Kcnc3, ENSMUSG00000109491, Ptov1, Ap2a1, ENSMUSG00000109111, Gm15545, Prmt1,
Rps11, Pih1d1, Aldh16a1, Mir7055, Tead2, Cd37, Slc6a21, ENSMUSG00000084519, Snrnp70, Plekha4, Ppp1r15a, Bcat2, Sphk2, Rpl18, ENSMUSG00000109602, ENSMUSG00000003271, Lmtk3, Nomo1, Tsg101, Misfa, Zdhhc13, Gm2788, Nav2, Fancf, Svip,
Siglech, Cyfip1, Gm44616, Gm6226, Chrna7, Gm32633, Fan1, Nsmce3, 1810008I18Rik, Selenos, Gm45081, Chsy1, Gm44752, Lrrk1, Adamts17, Mef2a, 4833412C05Rik, Pgpep1l, ENSMUSG00000086628, Gm44645, Gm44686, Chd2, ENSMUSG00000087896, Klhl25, Mir7-2,
Rlbp1, Mesp1, Gm44974, Ngrn, Rccd1, Unc45a, Platr32, Cpeb1, Ramac, Efl1, Saxo2, Gm39043, Mesd, Gm49493, Gm22177, Fah, Ctsc, Gm25345, Tmem135, Gm44995, Pcf11, Gm31663, Usp35, Kctd21, Kctd14,
Gm24412, Rsf1, Aamdc, ENSMUSG00000108405, Aqp11, Pak1, Lrrc32, Gm45187, Gm33882, Gm44975, Dgat2, Slco2b1, ENSMUSG00000053360, ENSMUSG00000109002, Chrdl2, Pold3, Kcne3, Gm34821, Pgm2l1, Ucp2, Mrpl48, Rab6a, Gm44545, P2ry6, P2ry2,
ENSMUSG00000083121, Gm45548, Folr1, Pgap2, Nup98, Rhog, Or51r1, Or52k2, Or52i2, Or52z1, ENSMUSG00000052749, Trim30c, Trim30d, Fhip1b, Smpd1, Gm22504, ENSMUSG00000081911, ENSMUSG00000086414, Mrpl17, Or2ag2b, ENSMUSG00000109861, Or10a5, Cyb5r2, Nrip3, Dennd5a,
Tmem41b, Gm23100, Zbed5-ps, Mical2, ENSMUSG00000110207, Bmal1, Gm45614, Copb1, Cyp2r1, Snord14a, Rps13, Gm44777, Pik3c2a, ENSMUSG00000108461, Nucb2, ENSMUSG00000084492, Rps15a, Arl6ip1, Smg1, 4930583K01Rik, Gm45155, Syt17, Gm44652, Coq7, Gm44550,
Thumpd1, Lyrm1, Dcun1d3, Polr3e, Gm44901, Cog7, Gm44987, Ubfd1, Ears2, Gm44663, Gm44745, Arhgap17, Lcmt1, Aqp8, Gm4973, Il21r, Katnip, Gtf3c1, Xpo6, Sbk1, Atxn2l, Eif3c, Gm25579, Nupr1, ENSMUSG00000108382,
Gm44855, Mapk3, Ypel3, ENSMUSG00000055323, Aldoa, Ino80e, Hirip3, Tmem219, Cdipt, Mvp, Spn, Cd2bp2, Mylpf, Tbc1d10b, Zfp764, ENSMUSG00000108663, Zfp629, Fbxl19, Gm21974, Vkorc1, Prss36, Fus, Itgax, Mir3103, Rusf1,
Rgs10, Bag3, Gm44674, Wdr11, Ate1, Plekha1, ENSMUSG00000086108, Gm35147, ENSMUSG00000108858, Gm15582, Fam53b, Zranb1, Fgfr2, Ctbp2, Dhx32, Fank1, Dock1, Glrx3, Bnip3, Inpp5a, Cfap46, Utf1, Mir202, ENSMUSG00000085354, Mir7686,
Fuom, Echs1, Scgb1c1, C330022C24Rik, Ptdss2, Hras, Lrrc56, Slc25a22, Tspan4, Mob2, Dusp8, ENSMUSG00000109958, Krtap5-25, Krtap5-4, Ifitm10, Tnni2, Tnnt3, Ascl2, Tspan32os, Nap1l4, Dhcr7, Fgf15, Ccnd1, Tpcn2, Insr,
Arhgef18, Pnpla6, Ctxn1, Timm44, Cers4, Arglu1, Mir7654, Tnfsf13b, Gm44784, Gm32540, 4833411C07Rik, ENSMUSG00000109291, 4931415C17Rik, Atp11a, Mcf2l, F10, Adprhl1, Slc9d1, Dcun1d2, ENSMUSG00000107742, Cdc16, Champ1, Arhgef10, Mcph1, Agpat5,
Nek5, Gm45452, Smim19, Slc20a2, Polb, Ikbkb, Gm45555, Adam3, Letm2, ENSMUSG00000043794, Plpp5, ENSMUSG00000110127, Ddhd2, Gm17484, Hgsnat, Gm45371, Erlin2, Plpbp, ENSMUSG00000091154, Rnf122, Tti2, Mak16, Pofut3, Gtf2e2, ENSMUSG00000049476,
Gm9951, Leprotl1, Saraf, Gm29243, ENSMUSG00000110178, Dusp4, Eri1, Gm38414, Lonrf1, Trmt9b, Tusc3, Vps37a, Cnot7, Slc7a2, Pdgfrl, Mtus1, Asah1, Frg1, Mtnr1a, Ufsp2, Cfap96, Casp3, Primpol, Cdkn2aip, E030037K01Rik,
Dctd, Aga, Gm45540, Galnt7, Nek1, Tll1, Msmo1, Psd3, Sh2d4a, Atp6v1b2, ENSMUSG00000110514, Lpar2, Yjefn3, Borcs8, Rfxank, ENSMUSG00000079033, Armc6, Sugp2, Cope, Ddx49, Crtc1, Gm45546, Iqcn, Pik3r2, ENSMUSG00000100691,
Mast3, Kcnn1, Ccdc124, Myo9b, Haus8, Nr2f6, Mrpl34, Mvb12a, Unc13a, Zfp709, Zfp882, Tpm4, Hsh2d, Eps15l1, Gm45779, Slc35e1, ENSMUSG00000097000, Med26, Sin3b, Gm45820, Mcm5, Tmem184c, Slc10a7, Rbmxl1, Gypa,
Smarca5, Il15, Tbc1d9, ENSMUSG00000074228, Scoc, Prkaca, Misp3, Mir1199, Il27ra, Dcaf15, Gm37352, Mir27a, Mir24-2, Mir23a, Gm26532, Mir3074-2, Zswim4, D8Ertd738e, Mri1, Lyl1, G430095P16Rik, Nfix, Mast1, Prdx2, Rnaseh2a,
Thsd8, Junb, Get3, Man2b1, Gpt2, Dnaja2, Neto2, Mir8109, Itfg1, Phkb, Lonp2, N4bp1, ENSMUSG00000098434, ENSMUSG00000098534, Cbln1, Gm2694, Heatr3, ENSMUSG00000055968, Mir7071, Tent4b, Brd7, Gm45497, Cyld, Gm45640, Chd9,
ENSMUSG00000090778, Gm36670, Nudt21, Ogfod1, Gm45774, Mt1, Nup93, Ciapin1, Coq9, Polr2c, Kifc3, Gm31224, Gm31036, Ndrg4, Cnot1, 4930513N10Rik, Got2, Gm45892, Cmtm3, Nae1, Ca7, Tradd, Fbxl8, Hsf4, Slc9a5,
Zdhhc1, Ctcf, ENSMUSG00000080021, Enkd1, 4933405L10Rik, Cenpt, Nutf2, ENSMUSG00000110586, Psmb10, Dus2, Ddx28, Esrp2, 1810019D21Rik, Slc7a6, Slc7a6os, Prmt7, Zfp90, Tango6, Vps4a, Gm16208, Pdf, Cyb5b, Gm38042, Ist1, Cmtr2,
Pdpr, ENSMUSG00000084808, Mir1957b, Znrf1, Ldhd, Tmem170, Adat1, Gm22827, ENSMUSG00000110592, Dynlrb2, Gcsh, Mir7077, Sdr42e1, Mphosph6, ENSMUSG00000074065, Necab2, Taf1c, Atp2c2, Usp10, ENSMUSG00000092329, Irf8, Zcchc14, Gm27030, Gm20406, Klhdc4,
ENSMUSG00000077421, Slc7a5, ENSMUSG00000074052, Mir7237, Zfp469, Mvd, Snai3, Piezo1, Aprt, Gm45743, Gm45894, Spg7, Rpl13, ENSMUSG00000064450, Cpne7, Cdk10, Def8, Taf5l, Pgbd5, 2310022B05Rik, Trim67, Tarbp1, Gm45805, Rbm34, Gm32856,
Cwf19l2, Mmp12, Mmp1a, Mmp8, Mmp27, Yap1, Gm45494, Phxr4, Maml2, Mtmr2, Cep57, Endod1, ENSMUSG00000111540, ENSMUSG00000059658, Bkgd, Smco4, Slc36a4, Zfp266, Fbxl12, Ubl5, Ppan, S1pr2, Raver1, ENSMUSG00000086016, ENSMUSG00000111497,
Tyk2, S1pr5, Gm48303, Kri1, Slc44a2, Gm39302, Mir199a-1, Tmed1, AB124611, Gm20519, Yipf2, Timm29, Mir1946b, Spc24, Plppr2, Swsap1, Ecsit, Cnn1, Acp5, Zfp809, Zfp599, Gm39307, Zfp810, Gm16164, Dpy19l1,
Gm47772, Gm25861, Gm25346, Gm48796, Aplp2, St3gal4, 4930581F22Rik, Dcps, ENSMUSG00000066771, Ddx25, Pus3, Chek1, Tbrg1, Or8g51, Or8g37, Or8g2, Scn3b, Gramd1b, Sorl1, 4930546K05Rik, Gm36435, Grik4, D630033O11Rik, Nectin1, Usp2,
Hmbs, Rps25, Trappc4, Gm47204, Phldb1, Arcn1, Tmem25, Gm48702, Atp5mg, Gm20612, Mir7086, Gm24646, Gm47197, Nxpe4, Nxpe1-ps, Rexo2, Gm5617, Rbm7, Zw10, ENSMUSG00000105991, Ttc12, Pts, Gm47077, Bco2, Il18,
Pih1d2, Nkapd1, Dlat, Alg9, Poglut3, Npat, Atm, Acat1, Rab39a, Cib2, Dnaja4, Ube2q2, Etfa, Rcn2, Gm37842, Gm26868, Lingo1, Cimap1c, Man2c1, Man2c1os, Prmt2ip, Ppcdc, Rpp25, Cplx3, Csk,
Cyp1a2, Cyp1a1, Clk3, Cd276, ENSMUSG00000103486, Gm47271, Celf6, Parp6, ENSMUSG00000095956, Uaca, Gm5122, Paqr5, ENSMUSG00000111232, Fem1b, Smad6, ENSMUSG00000093759, Rpl4, Zwilch, Gm48855, Map2k1, Dennd4a, Ints14, ENSMUSG00000095892, Clpx, Pdcd7,
ENSMUSG00000111092, Kbtbd13, Spg21, Ppib, Herc1, Gm23428, Gm15563, Ca12, ENSMUSG00000059237, Vps13c, Ice2, Mir3109, Gtf2a2, Mindy2, Gm10642, Tcf12, Gm38111, Gm27255, Mns1, Nedd4, Prtg, Rab27a, Gnb5, ENSMUSG00000111348, Mapk6,
4933433G15Rik, ENSMUSG00000098888, Gm47795, Gclc, ENSMUSG00000065037, C920006O11Rik, Cgas, Gm47430, ENSMUSG00000091147, Cdc50a, 4930429F24Rik, Myo6, Gm37307, Gm2109, Elovl4, Ttk, Cyb5r4, Snx14, Syncrip, Bcl2a1a, Bcl2a1b, Gm29094, Minar1, Tmed3, Rasgrf1,
Gm17944, Morf4l1, Plscr1, Mir6386, Plscr2, Trpc1, Gm38375, ENSMUSG00000056418, Gm50488, Rnf7, Lrrc78, Cep70, Gm38327, Mras, Nck1, Slc35g2, Pccb, Rab6b, Srprb, Tmem108, Uba5, Acad11, Mrpl3, Pcbp4, Gm28959,
Parp3, Rrp9, Manf, Rassf1, Naa80, Ifrd2, Gm16343, Lsmem2, Gnai2, Slc38a3, Traip, Inka1, 4921523L03Rik, Rnf123, Apeh, 4930447F24Rik, Dag1, Klhdc8b, Ccdc71, Qrich1, Wdr6, Prkar2a, Nckipsd, Celsr3, Uqcrc1,
Cdc25a, Gm42432, Cspg5, Ptpn23, Prss43, Prss46, Prss50, Als2cl, Tmie, Lrrc2, Rp31-ps19, Trank1, Clasp2, Crtap, Cmtm6, Cmtm7, Osbpl10, Ctdspl, Gm2415, Gm16295, Dlec1, Oxsr1, Acvr2b, Rpl14, ENSMUSG00000111533,
Gm47064, ENSMUSG00000110730, Gm39460, 1700020M21Rik, Trak1, Cck, Gm47097, Ss18l2, Higd1a, ENSMUSG00000111079, Gm47113, 9530059O14Rik, Gm47136, Zfp105, Exosc7, Zdhhc3, Gm17020, Fyco1, Gm2774, Ccr5, ENSMUSG00000110834, 2010315B03Rik, Clcn5, Usp27x, Gm14379,
Flicr, Ppp1r3f, Wdr45, Gm45208, Praf2, Kcnd1, Pim2, Hdac6, Gm6787, Tbc1d25, Bcor, Atp6ap2, 5730405O15Rik, Gpr34, Fundc1, Jade3, Syn1, Uxt, A230072C01Rik, Wdr44, Dock11, Lonrf3, Slc25a43, Gm14541, Ube2a,
Lamp2, Stag2, Gm37564, Apln, Zdhhc9, Utp14a, Bcorl1, Elf4, Stk26, ENSMUSG00000087365, Mospd1, AW822252, Map7d3, Arhgef6, Fgf13, Mtmr1, ENSMUSG00000085284, Slc6a8, Bcap31, Abcd1, L1cam, Hcfc1, Irak1, Mir718, Mir5132,
Rpl10, Gm14846, Atp6ap1, Gdi1, Ikbkg, G6pdx, Gab3, ENSMUSG00000082244, F8, Fundc2, Vbp1, Dxz4, Prkx, Gm14742, Pola1, Zfx, Klhl15, Las1l, Msn, Mir223hg, Mir223, Eda2r, Ophn1, Igbp1, Gdpd2,
Snx12, Foxo4, Ogt, Cxcr3, ENSMUSG00000084142, Gm19200, Chic1, ENSMUSG00000098262, Jpx, ENSMUSG00000099189, ENSMUSG00000099287, Abcb7, Pbdc1, Tlr13, Pgk1, P2ry10b, Tasl2, Diaph2, Trmt2b, Cenpi, Timm8a1, Btk, Armcx1, Nxf2, Tceal5,
Bex3, Fam199x, Radx, Rbm41, Ammecr1, Fam120c, A230072E10Rik, Phf8, Huwe1, Rragb, Gm8534, Sat1, Ptchd1, Map3k15, Pdha1, Syap1, Fancb, Mospd2, Ofd1, Trappc2, Gm1720, Gm15232, Tlr8, Prps2, Msl3,
Mid1, Uty, Rb1cc1, ENSMUSG00000090031, ENSMUSG00000102706, St18, Pcmtd1, Gm29520, Mybl1, Gm15818, Slco5a1, Gm38380, Ncoa2, Gm38319, Xkr9, Stau2, Tmem70, Mcm3, ENSMUSG00000102766, Ptp4a1, Mir6896, ENSMUSG00000101223, Arhgef4, Smim39, Gm38336,
Hs6st1, Mir6897, Fer1l5, Cracdl, Tsga10, Creg2, ENSMUSG00000097083, 1700066B17Rik, Il1rl2, Il18rap, ENSMUSG00000102676, Gm23126, Nck2, ENSMUSG00000090243, Lrtm3, Slc40a1, Gm29453, Gm28323, Mob4, 1700066M21Rik, 4930558J18Rik, Maip1, Tyw5, Clk1, Gm20257,
Cflar, Gm37760, Als2, Gm28411, Abi2, Gm11576, Rpl18-ps1, ENSMUSG00000100811, Eef1b2, Ndufs1, ENSMUSG00000098850, Rpl31-ps24, Gm24788, Rpe, Acadl, Gm25832, Lancl1, ENSMUSG00000099707, Xrcc5, Rufy4, Aamp, Pnkd, Tmbim1, A630095N17Rik, Gm38062,
ENSMUSG00000113880, Gm37914, Gm37447, Ngef, Neu2, Atg16l1, Sag, Gm19582, Ugt1a7c, Ugt1a6b, Ugt1a6a, Gm15369, Gm15374, Trpm8, Arl4c, Rab17, ENSMUSG00000083064, Per2, Or6b2b, Gpc1, Gpr35, Sned1, Ano7, Stk25, Gm28536,
4930440C22Rik, Slco4c1, Panct2, Macir, Gm53038, ENSMUSG00000089169, Zcchc2, Gm7160, ENSMUSG00000054006, Gm8080, Tsn, Dbi, 3110009E18Rik, Ccdc93, Gm37510, Zranb3, R3hdm1, Gm25384, Gm29597, Pigr, Eif2d, Ikbke, Nucks1, Slc60a1, Klhdc8a,
F730311O21Rik, Rbbp5, 6030442K20Rik, Ppp1r15b, Gm26616, Gm19461, Tmem183a, Adipor1, Ppp1r12b, Lgr6, Arl8a, Elf3, Csrp1, Tmem9, Inava, Gpr25, Gm37101, Cdc73, ENSMUSG00000103238, Tsen15, Gm15479, Teddm1b, A830008E24Rik, Gm29282, Tor1aip1,
Tdrd5, ENSMUSG00000103705, Abl2, Gm37115, Gm37731, Gm24988, Gm37052, Gm37362, Tex50, Gm19057, Vamp4, Scyl3, Adcy10, Mpzl1, Gm16565, Pou2f1, Gm7626, Gm37982, Gm6345, Atf6, ENSMUSG00000053925, Fcrlb, Gm10522, Fcgr2b, ENSMUSG00000098356,
ENSMUSG00000098965, Gm37787, Slamf7, Gm37010, Slamf1, Slamf6, Igsf8, Gm7871, Or10aa1, ENSMUSG00000102603, Desi2, Gm38169, ENSMUSG00000055676, Gm37033, Gm18036, Tmem63a, Gm37431, Cnih4, Wdr26, ENSMUSG00000081214, Cnih3, ENSMUSG00000102276, Degs1, Fbxo28, Gm38358,
4930488B22Rik, Mtarc1, Mtarc2, ENSMUSG00000088562, Bpnt1, Eprs1, ENSMUSG00000097261, Gm37272, Tgfb2, Gm29491, Gm38155, Vash2, Gm37095, ENSMUSG00000097845, Batf3, Gm37074, Rcor3, Utp25, Cd46, Cr1l, Esr1, Mtrf1l, Gm26674, Stxbp5, Gm15568,
Shprh, B230208H11Rik, Stx11, Aig1, Gm32172, ENSMUSG00000111888, Gm20655, Ect2l, Nhsl1, Slc35d3, Pex7, Map3k5, Ahi1, Gm33619, ENSMUSG00000110967, Gm33728, Raet1e, ENSMUSG00000097705, Raet1d, Enpp1, ENSMUSG00000110744, Ncoa7, Hddc2, Gm48486, Traf3ip2,
Gm16364, Rev3l, ENSMUSG00000111665, Amd1, Ddo, Afg1l, Cd24a, Gm47927, Prdm1, Gm48065, Gm47389, ENSMUSG00000110891, Sim1, ENSMUSG00000112212, Fam184a, Serinc1, Ccdc138, Psap, Pldi, Stox1, 1110002J07Rik, Gm26576, Arid5b, Tmem26, Rhobtb1,
A930033H14Rik, Gm40685, Zwint, Specc1l, Mif, Zfp280b, Pttg1ip, Krtap10-4, Aire, Agpat3, Slc1a6, Gm17134, ENSMUSG00000111897, Arid3a, Abca7, Sbno2, Ndufs7, ENSMUSG00000084658, Tcf3, Abhd17a, Gm29093, Ap3d1, Amh, Jsrp1, Lingo3,
Lmnb2, Gadd45b, Slc39a3, Nmrk2, ENSMUSG00000090230, Nfic, Celf5, Gna15, Gm47697, Tle6, Gm47073, Gm4799, Slc41a2, Gm5425, Tcp11l2, Gm25657, Ric8b, Pwp1, Bpifc, Syn3, 1810014B01Rik, Hsp90b1, Ttc41, ENSMUSG00000092686, Gnptab,
Cdk17, Mir1931, Lta4h, Amdhd1, Ccdc38, Usp44, Metap2, Gm16155, Mir7211, Gm47669, Gm24433, Eea1, Poc1b, ENSMUSG00000111923, Gm34921, ENSMUSG00000090665, Gm34983, Gm20110, Gm19233, Alx1, Gm48851, Bbs10, Phlda1, ENSMUSG00000093404, Cnot2,
Gm31593, ENSMUSG00000112242, Lyz2, Nup107, ENSMUSG00000112711, Ifngas1, ENSMUSG00000112029, Dyrk2, 1700064J06Rik, Grip1os1, Xpot, Gm35865, Mon2, Avil, Mettl1, Eef1akmt3, Gm23664, Mbd6, ENSMUSG00000092593, Gli1, R3hdm2, Ptges3, Atp5f1b, Snord59a, ENSMUSG00000111947,
Gls2, Gm52965, Gm23182, Nabp2, Myl6b, Pa2g4, Erbb3, Rps26, Mmp19, Dnajc14, Tespa1, Selenom, Smtn, ENSMUSG00000084211, Mtfp1, Tbc1d10a, Gm11958, Xbp1, Polm, Zmiz2, Tbrg4, Ikzf1, ENSMUSG00000085652, Fbxo48, Eldr,
ENSMUSG00000085035, Rab1a, ENSMUSG00000088223, Vps54, Bcl11a, Mir6372, ENSMUSG00000032985, ENSMUSG00000068314, Rps27a, Clhc1, Gm12092, ENSMUSG00000083917, Gm8098, Acyp2, Asb3, Erlec1, Nprl3, Sh3pxd2b, 4930469K13Rik, Gm12148, Slu7, Ublcp1, Sox30, Trim41, Gm12187,
Mgat1, Scgb3a1, ENSMUSG00000085564, Hnrnpab, Rmnd5b, Ppp2ca, ENSMUSG00000093006, Tcf7, Gm12212, ENSMUSG00000049427, Sowaha, ENSMUSG00000054450, Kif3a, A430108G06Rik, Carinh, Slc22a4, Gm12223, Gm24198, Slc36a2, Gm22884, Gm12238, Irgm2, Igtp, 4930438A08Rik, Zfp692,
Or2ab1, Btnl10, Gjc2, Wnt9a, Nlrp3, ENSMUSG00000085551, Rasd1, 4930412M03Rik, ENSMUSG00000098349, Llgl1, Mief2, Mir5100, ENSMUSG00000088956, Dhrs7b, Map2k3os, Prpsap2, Gm12273, ENSMUSG00000083212, Ncor1, Lrrc75a, Mmgt2, Gm27194, Tmem220, Rcvrn, Glp2r,
Stx8, Cfap52, Ctc1, Tmem107, Snord118, Aloxe3, Trp53, Sat2, Zbtb4, Spem3, 2810408A11Rik, Neurl4, Cldn7, Dlg4, Slc16a11, Bacc1, Gm12320, Scimp, Rpain, Nup88, Derl2, Mis12, Gm22927, Smtnl2, Mybbp1a,
Spns2, P2rx1, Camkk1, 4732414G09Rik, P2rx5, Hic1, Dph1, Rtn4rl1, Tlcd2, Gm16075, Liat1, Abr, Gm12341, Tmigd1, Slc6a4, Ssh2, Coro6, Git1, Myo18a, Sez6, Phf12, Eral1, ENSMUSG00000064540, Snord4a, Bltp2,
Gm11195, Sarm1, Ksr1, Rab11fip4, Rhbdl3, ENSMUSG00000109297, Gm17268, Gm38577, Slfn8, Gm48467, Ap2b1, Ccl9, Ccl6, Wfdc21, Hnf1b, Acaca, Gm11431, Gm26439, Cltc, ENSMUSG00000095969, Srsf1, Gm11508, Gm15892, Vezf1, Mrps23,
Msi2, C030037D09Rik, Scpep1, Gm11496, Hlf, Spag9, Wfikkn2, Luc7l3, Spata20, Rsad1, Ppp1r9b, Phb1, Igf2bp1, Gm29202, ENSMUSG00000098425, Snf8, Copz2, Mir152, Scrn2, Gm11573, Gm11594, Mllt6, Psmb3, Lasp1, ENSMUSG00000093013,
Plxdc1, Stac2, Gm11631, Fbxl20, Krtap4-25, Jup, Hspb9, ENSMUSG00000092762, Ifi35, Nbr1, Brca1, Tmem106a, LOC666331, ENSMUSG00000065767, ENSMUSG00000065944, ENSMUSG00000085594, Asb16, Ubtf, Rundc3a, Itga2b, Mir6931, Arhgap27os3, Gosr2, C130046K22Rik, LOC115487808,
Strada, Ddx42, Ccdc47, Pecam1, Milr1, Gm11706, Kpna2, Cep112, ENSMUSG00000045065, Sstr2, Cog1, Gm11693, Cd300a, Cd300lb, Cd300e, Rab37, Hid1, Kctd2, Atp5pd, Myo15b, Fbf1, Ube2o, Aanat, Snhg16, Snord1c,
Mgat5b, Gm11745, ENSMUSG00000085434, Dnah17, Usp36, Timp2, Rbfox3, Cbx4, Ccdc40, Tbc1d16, Mir1932, Endov, A930037H05Rik, Gm11766, Slc38a10, ENSMUSG00000085636, 0610009L18Rik, Actg1, Gm11774, Gm11791, Ogfod3, Hexd, Wdr45b, Gm48001, Gm48122,
Dnajc27, Fkbp1b, Ldah, ENSMUSG00000112694, Gm48075, Pum2, Ttc32, Lpin1, Rock2, Adam17, Gm49586, Id2, ENSMUSG00000113745, Dld, Gm48524, Polr1f, Hdac9, ENSMUSG00000113792, Gm48237, Gm47832, Gm47859, Gm17056, Gm47954, Dtd2, Akap6,
Egln3, Eapp, ENSMUSG00000096349, Insm2, Gm22973, Fancm, Gm47870, ENSMUSG00000113228, Gm49384, 5830428M24Rik, Vcpkmt, Gm48747, Gm48847, Dact1, Gm47556, Daam1, Jkamp, L3hypdh, Gm11042, ENSMUSG00000113031, Fntb, Fut8, ENSMUSG00000112150, Gphn, Gm48226,
Plek2, Tmem229b, Dcaf5, Erh, Slc39a9, Gm49654, Acot2, Acot5, Ptgr2, Gm38355, Pgf, Eif2b2, Mlh3, Gstz1, Pomt2, Sptlc2, Tshr, ENSMUSG00000086689, 1700064M15Rik, Gm47196, Calm1, Gm48382, Dglucy, Gpr68, Tc2n,
Lgmn, Serpina3g, Serpina3h, Dicer1, ENSMUSG00000088789, Yy1, Gm34220, 1700001K19Rik, Wdr20, Traf3, Tnfaip2, Coa8, Bag5, Mir6939, Nudt14, Mta1, ENSMUSG00000102991, ENSMUSG00000102535, Mir6388, Ighv1-71, Gm18341, Zfp386, Ncapg2, D430020J02Rik, Cdca7l,
ENSMUSG00000021908, ENSMUSG00000096107, Tasor2, Akr1e1, ENSMUSG00000094772, ENSMUSG00000053499, Gm47450, Gm47507, Gm47514, Gm48445, Gm48455, Gm48456, ENSMUSG00000089624, B230303A05Rik, Inhba, Gm18131, Pgbd1, ENSMUSG00000085788, H3c11, Gm11290, Gm11292, Gm48356, Zfp322a, Btn1a1, H3c1,
ENSMUSG00000085603, Gm23206, Foxf2, 1700018A04Rik, ENSMUSG00000098266, Gmds, ENSMUSG00000113965, Nqo2, Gm47076, Gm47150, Prpf4b, ENSMUSG00000113170, Fars2, Lyrm4, ENSMUSG00000114828, ENSMUSG00000114732, ENSMUSG00000114800, Txndc5, ENSMUSG00000114638, Eef1e1, Gm47061, Rps17-ps1, ENSMUSG00000114247, Hivep1, Gm5083,
ENSMUSG00000113492, ENSMUSG00000113987, Phf2, ENSMUSG00000086889, Wnk2, Ninj1, Cenpp, Nol8, ENSMUSG00000113227, 2310081J21Rik, Cks2, Sema4d, Nfil3, Sptlc1, Sfxn1, Gm48623, Arl10, Uimc1, Grk6, Dok3, Tmed9, Macroh2a1, Gm10782, Fbxl21, Golm1,
Ctla2a, Gm49391, ENSMUSG00000096212, ENSMUSG00000113626, Gm3325, Zfp808, ENSMUSG00000076246, Zfp935, Zfp1008, ENSMUSG00000095020, ENSMUSG00000096098, Gm5141, Gm47603, Fancc, Ptch1, 1700024I08Rik, Gm47417, Ercc6l2, 1810034E14Rik, ENSMUSG00000110393, Zfp58, Zfp748, 9430065F17Rik, Zfp738, Srd5a1,
Pcsk1, Gm3926, Fam81b, ENSMUSG00000114554, Lysmd3, ENSMUSG00000114634, ENSMUSG00000114372, Rps23, Zfyve16, Mtx3, Jmy, Gm32351, Tbca, Wdr41, F2r, F2rl2, Iqgap2, Gm48133, Fam169a, Gm48070, Arhgef28, Btf3, Gm9828, Map1b, Gm26559,
Mccc2, Ocln, Rad17, ENSMUSG00000052293, ENSMUSG00000078941, Ccnb1, Gm41043, Pik3r1, Gm19108, Mast4, Nln, Sgtb, Ppwd1, Cenpk, Rnf180, AI197445, ENSMUSG00000093334, Zswim6, Ercc8, Ndufaf2, ENSMUSG00000098836, ENSMUSG00000099323, Rab3c, Gapt, ENSMUSG00000114775,
Gm15326, Il6st, ENSMUSG00000114962, Gm47464, Fst, Gm47040, Itga1, Gm49395, Parp8, Tmem267, 3110070M22Rik, Nim1k, Rpp14, Thoc7, Gm48860, ENSMUSG00000114586, Rpl31-ps3, Top2b, Rarb, Gm48162, Gng2, Kcnk5, Mrps16, ENSMUSG00000084942, Usp54
